Sepsis
Homo sapiens, DisGeNET, curated associations

UMLS: C0243026
Class: Disease or Syndrome

Associated genes (24):
- ADM (adrenomedullin): score 0.60; CTD; 1 papers
- CASP3 (caspase 3): score 0.60; CTD; 1 papers
- HMGB1 (high mobility group box 1): score 0.60; CTD; 2 papers
- IFNG (interferon gamma): score 0.60; CTD; 1 papers
- IL10 (interleukin 10): score 0.60; CTD; 1 papers
- NOS2 (nitric oxide synthase 2): score 0.60; CTD; 2 papers
- PROC (protein C, inactivator of coagulation factors Va and VIIIa): score 0.60; CTD; 2 papers
- TLR4 (toll like receptor 4): score 0.60; CTD; 1 papers
- TNF (tumor necrosis factor): score 0.60; CTD; 3 papers
- MMP9 (matrix metallopeptidase 9): score 0.54; CTD; 1 papers
- ANGPT1 (angiopoietin 1): score 0.40; CTD; 1 papers
- CSF3 (colony stimulating factor 3): score 0.40; CTD; 1 papers
- LBP (lipopolysaccharide binding protein): score 0.38; CTD; 1 papers
- LTA (lymphotoxin alpha): score 0.38; CTD; 1 papers
- MAPK1 (mitogen-activated protein kinase 1): score 0.36; CTD; 1 papers
- MIF (macrophage migration inhibitory factor): score 0.34; CTD; 1 papers
- NOS3 (nitric oxide synthase 3): score 0.33; CTD; 1 papers
- TGFB1 (transforming growth factor beta 1): score 0.33; CTD; 1 papers
- TGFBI (transforming growth factor beta induced): score 0.33; CTD; 1 papers
- CXCR2 (C-X-C motif chemokine receptor 2): score 0.32; CTD; 1 papers
- ADORA2A (adenosine A2a receptor): score 0.30; CTD; 1 papers
- ADORA2B (adenosine A2b receptor): score 0.30; CTD; 1 papers
- IFNA2 (interferon alpha 2): score 0.30; CTD; 1 papers
- MAPK3 (mitogen-activated protein kinase 3): score 0.30; CTD; 1 papers
